Organism: Mus musculus
Source: MSigDB 2026.2.Mm, Mammalian Phenotype Ontology

Members (184):
Vps54, Gbx2, Sort1, Lif, Kif5a, Fgf2, Efnb3, Cacnb4, Epha4, Ar, Reep1, Egr3, Scyl1, Tardbp, Afg3l2, Gdf7, Rnd3, Als2, Rhot1, Spg11, Unc5c, Nos1, Gdpd5, Pcdha9, Pak4,
Ntf3, Ret, Nefh, Ptf1a, Sox10, Shh, Dbx1, Nefm, Clip3, Dmrt3, Htra2, Vit, Maoa, Tk2, Igf1, Nrg1, Lmx1b, Cpeb4, Sema3e, Glrb, Rfx4, Hoxb8, L1cam, Unc5a, Ttpa,
C9orf72, Pla2g6, Egr2, Isl1, Erbb3, Lepr, Olig2, Ecel1, Chrng, Neurog2, Gdap1, Slc18a3, Fus, Cacna1s, Hoxc10, Ntrk2, Kif5c, Vsx2, Islr2, Cntn2, Ubap1, Dll1, Nefl, Cacng2, Cntf,
Kif1b, Sod1, Sacs, Gphn, Col25a1, Hhat, Cux2, Lifr, Dctn1, Lmnb1, Nkx6-1, Cln8, Cacna2d2, Gigyf2, Srrm4, Tlx3, Ascl1, Bhlhe22, Ctf1, Chn1, Alcam, Mdga2, Chrna1, Fbxo45, Shc1,
Slc5a7, Col13a1, Musk, Pax6, Crlf1, Clp1, Erbb2, Kif21a, Setx, Slc45a4, Stac3, Ighmbp2, Anxa11, Mycbp2, Chchd10, Kiss1r, Nkx2-9, Zic2, Epg5, Intu, Gdf15, Smn1, Top2b, Hgs, Frzb,
Pitpna, Hspd1, Gas7, Cp, Apaf1, Mbd4, Sox2, Vcp, Trpv4, Gbx1, Cntfr, Ltn1, Etv4, Evx1, Cfap276, Gfra1, Dnajc11, Kidins220, Uchl1, Nmnat2, Fuz, Ctsf, Draxin, Chat, Ngfr,
Rnf220, Cdk5, Runx3, Bcl2, Met, Gdnf, Clcf1, Isl2, Gan, Zc4h2, Mnx1, Gli2, Vegfa, Bax, Phox2a, Phox2b, Ift122, Tmem106b, Atp8a2, Lrp4, Dync1h1, Atcay, Nkx2-2, Zfp106, Fig4,
Morc2a, Lbx1, Zfyve26, Stmn2, Tbce, Mapt, Lrp8, Erbb4, Eef1a2

Gene set: MP_ABNORMAL_SPINAL_CORD_GREY_MATTER_MORPHOLOGY
any structural anomaly of the ridge-shaped grey matter of the spinal cord that extends longitudinally through the center of each half of the spinal cord, and are largely or entirely composed of nerve cell bodies and their dendrites and some supportive tissue
Exact source: MP:0008503
